Organism: Homo sapiens
Source: miEAA, GO Annotations indirect mature

microRNAs (107):
- hsa-let-7a-2-3p
- hsa-let-7g-3p
- hsa-miR-1-3p
- hsa-miR-106b-5p
- hsa-miR-1179
- hsa-miR-1199-5p
- hsa-miR-1208
- hsa-miR-1225-3p
- hsa-miR-1233-3p
- hsa-miR-124-3p
- hsa-miR-1251-3p
- hsa-miR-125a-3p
- hsa-miR-126-3p
- hsa-miR-1265
- hsa-miR-1277-5p
- hsa-miR-128-3p
- hsa-miR-1304-3p
- hsa-miR-1304-5p
- hsa-miR-1470
- hsa-miR-17-3p
- hsa-miR-190a-3p
- hsa-miR-1915-3p
- hsa-miR-193b-5p
- hsa-miR-2116-3p
- hsa-miR-223-5p
- hsa-miR-2276-5p
- hsa-miR-2467-5p
- hsa-miR-297
- hsa-miR-3135b
- hsa-miR-3160-5p
- hsa-miR-3180-5p
- hsa-miR-3184-3p
- hsa-miR-3188
- hsa-miR-34c-3p
- hsa-miR-3614-3p
- hsa-miR-3652
- hsa-miR-3691-3p
- hsa-miR-3922-5p
- hsa-miR-3924
- hsa-miR-3975
- hsa-miR-4257
- hsa-miR-4267
- hsa-miR-4297
- hsa-miR-4303
- hsa-miR-431-5p
- hsa-miR-4430
- hsa-miR-4469
- hsa-miR-450b-5p
- hsa-miR-4667-3p
- hsa-miR-4691-5p
- hsa-miR-4753-5p
- hsa-miR-4762-3p
- hsa-miR-4766-5p
- hsa-miR-4768-5p
- hsa-miR-4769-3p
- hsa-miR-483-3p
- hsa-miR-485-5p
- hsa-miR-495-5p
- hsa-miR-500a-3p
- hsa-miR-500a-5p
- hsa-miR-501-5p
- hsa-miR-5011-5p
- hsa-miR-511-3p
- hsa-miR-518a-5p
- hsa-miR-5196-3p
- hsa-miR-519d-5p
- hsa-miR-520a-5p
- hsa-miR-525-5p
- hsa-miR-527
- hsa-miR-532-3p
- hsa-miR-548aw
- hsa-miR-5580-3p
- hsa-miR-5581-5p
- hsa-miR-561-5p
- hsa-miR-567
- hsa-miR-5699-5p
- hsa-miR-584-5p
- hsa-miR-642a-5p
- hsa-miR-6499-3p
- hsa-miR-6502-3p
- hsa-miR-6515-3p
- hsa-miR-670-3p
- hsa-miR-6749-3p
- hsa-miR-6751-3p
- hsa-miR-676-5p
- hsa-miR-6760-3p
- hsa-miR-6764-5p
- hsa-miR-6765-5p
- hsa-miR-6792-3p
- hsa-miR-6795-3p
- hsa-miR-6807-5p
- hsa-miR-6817-3p
- hsa-miR-6833-3p
- hsa-miR-6849-3p
- hsa-miR-6858-3p
- hsa-miR-6867-5p
- hsa-miR-6873-3p
- hsa-miR-6884-5p
- hsa-miR-6887-3p
- hsa-miR-6892-3p
- hsa-miR-6894-5p
- hsa-miR-7110-3p
- hsa-miR-7154-3p
- hsa-miR-765
- hsa-miR-766-5p
- hsa-miR-877-3p
- hsa-miR-93-3p

microRNA set: positive regulation of cysteine-type endopeptidase activity (GO:2001056)
